# Connecting Tubule Intercalated Cell Type A (id:130)

Organism: Homo sapiens
Source: Enrichr library HuBMAP ASCT plus B augmented w RNAseq Coexpression
Set type: marker genes of a cell type
Resource: https://hubmapconsortium.github.io/ccf-asct-reporter/

Genes (95):
ADAM32, ADAMTSL3, AGO3, AMY2B, AQP6, ASB3, ASPA, BAZ2B, BEND2, BEST1, C5AR2, CA5A, CCDC122, CCDC30, CFLAR, CLEC4E, CLEC7A, CLN5, CREB5, CREBRF, CSF3R, CYSLTR1, EPB42, FAM228B, FBXL20,
FCAR, GABPB2, GALR1, GPR155, HNRNPA1P54, HYCC2, IFIT1B, IGSF6, INTU, KANSL1L, KCNB1, KCNE1, KCNJ15, KCNJ2, KCNJ5, KCNMB1, KLRD1, KPNA5, KY, LILRA2, LILRA5, LRRK2, MBD5, MEFV, MGAT4C,
MROH7, MS4A6A, MYLK3, N4BP2L2, NAIP, OPHN1, OR7E94P, P2RY13, PCDH9, PPIAL4G, REPS2, RPAP2, RPS6KA5, SCAND2P, SCRG1, SIGLEC8, SLC11A1, SLC12A1, SLC24A4, SLC26A7, SLC26A8, SLC35E3, SLC4A1, SLC8A1, SLC9A4,
SOD2, SOX6, SSTR2, SULT1B1, SYNE1, TET2, TMEM212, TMEM213, WDPCP, YIPF4, ZBTB20, ZBTB37, ZC3H6, ZDHHC15, ZEB2, ZNF26, ZNF333, ZNF383, ZNF471, ZNF493
